L-threonine biosynthetic process
Schizosaccharomyces pombe, Gene Ontology annotations

The chemical reactions and pathways resulting in the formation of L-threonine (2-amino-3-hydroxybutyric acid), a polar, uncharged, essential amino acid found in peptide linkage in proteins.

Identifier: GO:0009088
Synonyms: threonine anabolism; threonine biosynthesis; threonine formation; threonine synthesis
Parent terms: is a L-threonine metabolic process; is a aspartate family amino acid biosynthetic process
Aspect: biological process
Evidence codes: IBA biological aspect of ancestor; IEA electronic annotation; ISS sequence or structural similarity

Genes annotated directly (5):
- hom2 (aspartate semialdehyde dehydrogenase): involved in, IEA
- hom3 (aspartate kinase): involved in, IEA
- hom6 (homoserine dehydrogenase): involved in, ISS; IEA
- SPOM_SPAC9E9.06C (threonine synthase): involved in, IBA; IEA
- thr1 (homoserine kinase): involved in, ISS; IEA
